# viral budding via host ESCRT complex (GO:0039702)

Organism: Mus musculus
Source: miEAA, GO Annotations indirect mature

microRNAs (10):
- mmu-miR-362-5p
- mmu-miR-329-3p
- mmu-miR-340-5p
- mmu-miR-3069-5p
- mmu-miR-5134-5p
- mmu-miR-1264-3p
- mmu-miR-1958
- mmu-miR-466i-3p
- mmu-miR-125b-5p
- mmu-miR-362-3p
